Organism: Xenopus laevis
Source: Alliance of Genome Resources disease annotations
Evidence codes: IEA electronic annotation

Associated genes (13):
- slc10a2.S (solute carrier family 10 (sodium/bile acid cotransporter), member 2 S homeolog): implicated via orthology, IEA based on SLC10A2 (Hsa)
- agr2.S (anterior gradient 2, protein disulphide isomerase family member S homeolog): implicated via orthology, IEA based on AGR2 (Hsa)
- fut2.S (fucosyltransferase 2 (H blood group) S homeolog): implicated via orthology, IEA based on FUT2 (Hsa)
- nfkbia.L (NFKB inhibitor alpha L homeolog): implicated via orthology, IEA based on NFKBIA (Hsa)
- slc26a3.3.L (solute carrier family 26 member 3 gene 3 L homeolog): implicated via orthology, IEA based on SLC26A3 (Hsa)
- slc10a2.L (solute carrier family 10 (sodium/bile acid cotransporter), member 2 L homeolog): implicated via orthology, IEA based on SLC10A2 (Hsa)
- slc26a3.2.S (solute carrier family 26 member 3 S homeolog): implicated via orthology, IEA based on SLC26A3 (Hsa)
- nfkbia.S (NFKB inhibitor alpha S homeolog): implicated via orthology, IEA based on NFKBIA (Hsa)
- slc26a3.2.L (solute carrier family 26 member 3 L homeolog): implicated via orthology, IEA based on SLC26A3 (Hsa)
- agr2.L (anterior gradient 2, protein disulphide isomerase family member L homeolog): implicated via orthology, IEA based on AGR2 (Hsa)
- slc26a3.3.S (solute carrier family 26 member 3 gene 3 S homeolog): implicated via orthology, IEA based on SLC26A3 (Hsa)
- treh.L (trehalase L homeolog): implicated via orthology, IEA based on TREH (Hsa)
- fut2.L (fucosyltransferase 2 (H blood group) L homeolog): implicated via orthology, IEA based on FUT2 (Hsa)

Further genes annotated to more specific terms (26):
acsl5.L, dgat1.L, dock8.L, epcam.L, epcam.S, foxp3.L, foxp3.S, grwd1.L, grwd1.S, gucy2c.L, gucy2c.S, myo1a.L, myo1a.S, myo5b.L, myo5b.S, neurog3.L, neurog3.S, plvap.L, plvap.S, skic2.L, skic3.L, slc9a3.L, spint2.L, spint2.S, stx3.L,
wnt2b.L

Disease: diarrhea
A gastrointestinal system disease described as the condition of having frequent loose or liquid bowel movements. Acute diarrhea is a common cause of death in developing countries and the second most common cause of infant deaths worldwide. The loss of fluids through diarrhea can cause severe dehydration which is one cause of death in diarrhea sufferers. Along with water, sufferers also lose dangerous amounts of important salts, electrolytes, and other nutrients. There are at least four types of diarrhea: secretory diarrhea, osmotic diarrhea, motility-related diarrhea, and inflammatory diarrhea.
Identifier: DOID:13250
Synonyms: diarrheas; diarrhoea
Parent terms: is a gastrointestinal system disease; is a Digestive Signs and Symptoms
Child terms with annotated genes: secretory diarrhea (12); congenital diarrhea (25); Infantile Diarrhea (5)
